Organism: Homo sapiens
Source: Harmonizome dataset HMDB Metabolites of Enzymes
Set type: metabolite
Association: protein-metabolite associations by manual literature curation
Measurement: association by literature curation

Genes (34):
- APOE (apolipoprotein E)
- CPT1A (carnitine palmitoyltransferase 1A)
- CETP (cholesteryl ester transfer protein)
- PLB1 (phospholipase B1)
- CPT1B (carnitine palmitoyltransferase 1B)
- LIPE (lipase E, hormone sensitive type)
- LIPG (lipase G, endothelial type)
- MTTP (microsomal triglyceride transfer protein)
- MOGAT3 (monoacylglycerol O-acyltransferase 3)
- APOA1 (apolipoprotein A1)
- APOC3 (apolipoprotein C3)
- APOB (apolipoprotein B)
- PNPLA4 (patatin like domain 4, phospholipase and triacylglycerol lipase)
- MGLL (monoglyceride lipase)
- PNPLA3 (patatin like domain 3, 1-acylglycerol-3-phosphate O-acyltransferase)
- MOGAT1 (monoacylglycerol O-acyltransferase 1)
- P4HB (prolyl 4-hydroxylase subunit beta)
- LIPA (lipase A, lysosomal acid type)
- CD36 (CD36 molecule (CD36 blood group))
- APOA5 (apolipoprotein A5)
- MOGAT2 (monoacylglycerol O-acyltransferase 2)
- PNLIP (pancreatic lipase)
- CES1 (carboxylesterase 1)
- SLC27A1 (solute carrier family 27 member 1)
- DGAT2 (diacylglycerol O-acyltransferase 2)
- PNLIPRP1 (pancreatic lipase related protein 1)
- DGAT1 (diacylglycerol O-acyltransferase 1)
- LIPC (lipase C, hepatic type)
- APOA4 (apolipoprotein A4)
- PNLIPRP2 (pancreatic lipase related protein 2 (gene/pseudogene))
- LIPF (lipase F, gastric type)
- CEL (carboxyl ester lipase)
- CPT2 (carnitine palmitoyltransferase 2)
- LPL (lipoprotein lipase)

Gene set: TG(24:0/20:3(5Z,8Z,11Z)/18:3(9Z,12Z,15Z))
Link: http://www.hmdb.ca/metabolites/HMDB47310
